Set: PDE6A
Species: Homo sapiens
Database: Harmonizome dataset Pathway Commons Protein-Protein Interactions
Description: phosphodiesterase 6A, cGMP-specific, rod, alpha. This gene encodes the cyclic-GMP (cGMP)-specific phosphodiesterase 6A alpha subunit, expressed in cells of the retinal rod outer segment. The phosphodiesterase 6 holoenzyme is a heterotrimer composed of an alpha, beta, and two gamma subunits. cGMP is an important regulator of rod cell membrane current, and its dynamic concentration is established by phosphodiesterase 6A cGMP hydrolysis and guanylate cyclase cGMP synthesis. The protein is a subunit of a key phototransduction enzyme and participates in processes of transmission and amplification of the visual signal. Mutations in this gene have been identified as one cause of autosomal recessive retinitis pigmentosa. [provided by RefSeq, Jul 2008] (NCBI Entrez Gene Database, 5145)
Link: http://www.ncbi.nlm.nih.gov/gene/5145
Set type: interacting protein
Association: protein-protein associations from low-throughput or high-throughput protein-protein interaction data
Measurement: association by data aggregation

Genes (10):
- RGS9BP (regulator of G protein signaling 9 binding protein)
- GNB5 (G protein subunit beta 5)
- CNGA1 (cyclic nucleotide gated channel subunit alpha 1)
- RGS9 (regulator of G protein signaling 9)
- PPAT (phosphoribosyl pyrophosphate amidotransferase)
- CNGB1 (cyclic nucleotide gated channel subunit beta 1)
- CHERP (calcium homeostasis endoplasmic reticulum protein)
- PDE6B (phosphodiesterase 6B)
- E2F1 (E2F transcription factor 1)
- PDE6D (phosphodiesterase 6D)
